Organism: Rattus norvegicus
Source: miEAA, GO Annotations indirect mature

microRNAs (14):
- rno-let-7a-5p
- rno-miR-132-3p
- rno-miR-144-3p
- rno-miR-18a-5p
- rno-miR-21-3p
- rno-miR-21-5p
- rno-miR-212-3p
- rno-miR-216a-5p
- rno-miR-26a-5p
- rno-miR-26b-5p
- rno-miR-29a-3p
- rno-miR-29c-3p
- rno-miR-350
- rno-miR-351-5p

microRNA set: positive regulation of apoptotic signaling pathway (GO:2001235)
